Organism: Drosophila melanogaster
Source: Alliance of Genome Resources disease annotations
Evidence codes: IEA electronic annotation

Associated genes (11):
- Abca3 (ATP binding cassette subfamily A member 3): implicated via orthology, IEA based on ABCA3 (Hsa)
- CG31213 (uncharacterized protein): implicated via orthology, IEA based on ABCA3 (Hsa)
- CG42816 (uncharacterized protein): implicated via orthology, IEA based on ABCA3 (Hsa)
- CG6052 (uncharacterized protein): implicated via orthology, IEA based on ABCA3 (Hsa)
- CG8908 (uncharacterized protein): implicated via orthology, IEA based on ABCA3 (Hsa)
- Irk1 (Inwardly rectifying potassium channel 1): implicated via orthology, IEA based on Kcnj16 (Rno)
- Irk2 (Inwardly rectifying potassium channel 2): implicated via orthology, IEA based on Kcnj16 (Rno)
- Irk3 (Inwardly rectifying potassium channel 3): implicated via orthology, IEA based on Kcnj16 (Rno)
- Nup188 (Nucleoporin 188kDa): implicated via orthology, IEA based on NUP188 (Hsa)
- PHDP (Putative homeodomain protein): implicated via orthology, IEA based on PHOX2B (Hsa)
- Sap-r (Saposin-related): implicated via orthology, IEA based on SFTPB (Hsa)

Further genes annotated to more specific terms (64):
- Ac13E (Adenylyl cyclase 13E)
- bor (belphegor)
- bt (bent)
- C15 (C15)
- Cat (Catalase)
- CatB (Catalase B)
- CCAP-R (Crustacean cardioactive peptide receptor)
- CG14507 (uncharacterized protein)
- CG2887 (uncharacterized protein)
- CG34355 (uncharacterized protein)
- CG5001 (uncharacterized protein)
- CG5521 (uncharacterized protein)
- CG7497 (uncharacterized protein)
- cocoon (cocoon)
- DCTN1-p150 (Dynactin 1, p150 subunit)
- DnaJ-1 (DnaJ-like-1)
- Dred (Dctn1-related)
- Fmr1 (Fragile X messenger ribonucleoprotein 1)
- glob1 (globin 1)
- GLS (Glutaminase)
- Ho (Heme oxygenase)
- Hsp110 (Heat shock protein 110)
- knk (knickkopf)
- lbe (ladybird early)
- lbl (ladybird late)
- lectin-21Cb (lectin-21Cb)
- lectin-24A (lectin-24A)
- LPCAT (Lysophosphatidylcholine acyltransferase)
- Marf (Mitochondrial assembly regulatory factor)
- Muc11A (Mucin 11A)
- Muc12Ea (Mucin 12Ea)
- Myo61F (Myosin 61F)
- Nach (nach)
- nau (nautilus)
- nec (necrotic)
- Nos (Nitric oxide synthase)
- Octbeta2R (Octopamine beta2 receptor)
- Octbeta3R (Octopamine beta3 receptor)
- Oseg6 (Outer segment 6)
- ppk16 (pickpocket 16)
- Prosbeta1 (Proteasome beta1 subunit)
- scro (scarecrow)
- sfl (sulfateless)
- sima (similar)
- Sod1 (Superoxide dismutase 1)
- Sod2 (Superoxide dismutase 2 (Mn))
- Sod3 (Superoxide dismutase 3)
- Spn27A (Serpin 27A)
- Spn28B (Serpin 28B)
- Spn28Da (Serpin 28Da)
- Spn28Db (Serpin 28Db)
- Spn28Dc (Serpin 28Dc)
- Spn28F (Serpin 28F)
- Spn31A (Serpin 31A)
- Spn38F (Serpin 38F)
- Spn42Dc (Serpin 42Dc)
- Spn42Dd (Serpin 42Dd)
- Spn43Aa (Serpin 43Aa)
- Spn47C (Serpin 47C)
- Spn53F (Serpin 53F)
- Spn55B (Serpin 55B)
- Spn88Ea (Serpin 88Ea)
- Spn88Eb (Serpin 88Eb)
- TBPH (TAR DNA-binding protein-43 homolog)

Disease: respiratory failure
A lung disease characterized by inadequate gas exchange by the respiratory system.
Identifier: DOID:11162
Synonyms: acute and chronic respiratory failure; acute-on-chronic respiratory failure; Respiratory Depression; Respiratory Insufficiency; respiratory insufficiency/failure; ventilatory depression
Parent terms: is a lung disease; is a Respiration Disorders
Child terms with annotated genes: congenital myopathy 9A (1); congenital myopathy 17 (1); congenital myopathy 21 (3); neonatal lethal pontocerebellar hypoplasia, hypotonia, and respiratory insufficiency syndrome (1); asphyxiating thoracic dystrophy 5 (1); myofibrillar myopathy 9 (1); neonatal respiratory failure (7); adult respiratory distress syndrome (31); pulmonary edema (18); newborn respiratory distress syndrome (21); Hypoventilation (9)
